Organism: Sus scrofa
Source: Gene Ontology annotations
Aspect: molecular function
Evidence codes: IEA electronic annotation

Genes annotated directly (1):
- SULT1C3: enables, IEA

GO term: alcohol sulfotransferase activity
Catalysis of the reaction: 3'-phosphoadenosine 5'-phosphosulfate + an alcohol = adenosine 3',5'-bisphosphate + an alkyl sulfate.
Identifier: GO:0004027
Synonyms: alcohol sulphotransferase activity
Parent terms: is a sulfotransferase activity
